# Zfp64 (zinc finger protein 64)

Organism: Mus musculus
Source: TFLink, small- and large-scale evidence

Targets (478):
1810024B03Rik, 2610318N02Rik, 9430015G10Rik, AA474408, Abcc1, Abce1, Abcf2, Abi3, Aco2, Acot11, Actb, Adat2, Afap1, Airim, Alg2, Anapc10, Anapc13, Anapc2, Ankle2, Ankrd17, Anks1, Ap2m1, Ap5s1, Apoe, Arl6ip6,
Atf7ip, Atg14, Atg4b, Atp2a3, Atp5po, Atpaf2, Aup1, B4galt7, Bap1, Bbc3, Bcan, Bcl7c, Birc5, Bltp3a, Bod1, Brca2, Brms1, Btbd8, Bud23, C1ql4, Caap1, Cab39, Capn1, Capn15, Catspere2,
Cbl, Ccdc122, Ccdc59, Ccne1, Ccnj, Cd151, Cdca8, Cdh24, Cdk11b, Cdon, Cenpi, Cep104, Cep170, Cfap61, Chchd2, Chmp4b, Cibar1, Clock, Clpb, Cmtr1, Cnn3, Cnot1, Cops7b, Copz1, Coq6,
Cox18, Cpsf1, Creld1, Crnkl1, Cspp1, Ctnnd1, Cul4a, Cwc25, Cyp4f13, Cyth4, Dctn5, Ddx51, Ddx52, Dffa, Dffb, Dhx38, Dimt1, Dip2a, Dnaja1, Dnajb11, Dnajc1, Dnajc11, Dnajc12, Dnajc30, Dnttip1,
Dnttip2, Dqx1, Dtymk, Dus1l, Dut, Dxo, Dzank1, Eapp, Ecm1, Egfl7, Egr1, Eif2a, Eif2b1, Eif3i, Eif4e2, Emc3, Emc7, Endov, Epb42, Epc1, Epg5, Ergic2, Ess2, Esyt2, Etv4,
Fam161b, Fam76a, Fancd2, Fau, Fbxl18, Fbxl3, Fbxw2, Fnip1, Foxj1, Fxn, Fzd4, Ganab, Gatb, Gid4, Gimap1, Ginm1, Git2, Glb1, Gle1, Glis3, Glod4, Gm11733, Gm20441, Gm20458, Gm42878,
Gm9958, Gmpr2, Gngt2, Golph3, Gpatch3, Grb10, Grk4, Gss, Gstt3, Gstz1, Gtf2e1, Gtf2f2, Gtf2h3, H4c1, Haus1, Hepacam2, Hes1, Hey1, Hsd17b8, Hspd1, Hspe1, Htra2, Idh3b, Ighmbp2, Ints14,
Ipo11, Iscu, Isg20l2, Kbtbd7, Kbtbd8, Kcnq5, Kctd10, Kif2c, Kif3b, Kifbp, Kmt2a, Kmt2b, Lacc1, Lad1, Lamc1, Lbh, Lck, Lcorl, Lgals9, Lias, Lonp1, Lratd2, Lrp2, Lrpprc, Luc7l3,
Lzic, Maip1, Man1b1, Mapk8ip3, Mapk9, Mapkapk5, Marchf6, Mboat7, Mcf2l, Me2, Mecr, Med11, Med19, Med27, Med29, Med6, Mettl25, Mettl25b, Mettl6, Mettl9, Mgat1, Mkx, Mocs1, Morf4l1, Mrm3,
Mrpl1, Mrpl12, Mrpl21, Mrpl39, Mrpl46, Mrpl49, Mrpl50, Mrps11, Mrps14, Mrps15, Mrps22, Mrps9, Mta2, Mtg1, Mylpf, Myo18a, Mzt2, Nagpa, Nap1l4, Ncbp2, Ncbp2as2, Ndufb2, Ndufs7, Nedd8, Nelfa,
Nfkb2, Nfx1, Nfyc, Nin, Nme6, Nmnat1, Noc4l, Nop14, Nsfl1c, Nsmce2, Nup133, Nup153, Nup214, Nup58, Odr4, Ormdl3, Osbpl1a, P2rx3, P2ry14, Paf1, Pagr1a, Palb2, Pald1, Papss1, Parp14,
Pax5, Pcid2, Pcmtd1, Pdcl3, Pde4a, Pde4d, Pdgfa, Pdk1, Pelp1, Pet100, Pex1, Pex3, Pgk1, Phf5a, Phf7, Pitx3, Plcb3, Plxna3, Pnpla6, Pole2, Polr3f, Pphln1, Ppil4, Prcc, Prdm10,
Prkag2, Prorp, Prpf31, Prpf40a, Prrt2, Psenen, Psmb2, Psmb7, Psmg1, Ptp4a3, Ptrh1, Qrich1, Rab40c, Rabl3, Rai1, Ranbp2, Ranbp6, Rara, Rasal1, Rassf2, Rassf4, Rbm48, Rbm6, Rbm8a, Rbmx,
Rcbtb1, Recql5, Repin1, Rere, Rfc4, Rfx1, Rgl2, Rin3, Rlf, Rnf121, Rnf168, Rnf217, Rnf6, Rnpep, Rpia, Rpl18, Rpl29, Rpl9, Rptor, Rrm1, Rrp1, Rrp1b, Rtf2, Sap30bp, Sart3,
Scrib, Scyl1, Sde2, Sdhb, Sec61b, Sec62, Serp1, Sertad2, Sf3b6, Sfswap, Sik3, Siva1, Skic8, Slc12a5, Slc17a5, Slc25a16, Slc35e1, Slc35f6, Smad5, Smg8, Smpd4, Snrk, Snrnp200, Snrpc, Snw1,
Snx12, Spart, Specc1, Sphk2, Spns1, Spryd3, Spsb3, Ss18, Ssna1, St3gal2, Stc2, Sugp2, Sumf1, Supv3l1, Sys1, Tanc1, Tarbp2, Tatdn2, Tbccd1, Tex9, Tfpt, Thap4, Thbs1, Thoc3, Thrap3,
Thtpa, Thumpd1, Timm44, Tmem218, Tmem234, Tmem242, Tmppe, Tmx2, Tns1, Tomm6, Tor1b, Tpr, Traip, Trav4-4-dv10, Trim27, Trim32, Trmt44, Tsen34, Tsn, Ttc16, Ttc17, Ttc7, Ttpal, Tubgcp6, Txnl4b,
Tysnd1, Tyw5, U2af1, U2af1l4, U2surp, Uap1, Ube2n, Ube3b, Ube4a, Ubiad1, Ubr4, Ugt1a6a, Unk, Uqcrfs1, Urm1, Usp27x, Usp31, Vps11, Vps33a, Vps50, Wars1, Washc5, Wdr25, Wdr4, Wdr48,
Wdr89, Wdsub1, Wfdc3, Whr1, Xab2, Yars2, Zc3h18, Zc3hc1, Zcrb1, Zfand2b, Zfp143, Zfp189, Zfp287, Zfp296, Zfp516, Zfp523, Zfp609, Zfp703, Zfp710, Zfp963, Zfyve1, Zfyve26, Zng1, Znhit3, Zscan22,
Zswim6, Zyg11b, Zzz3
